Organism: Mus musculus
Source: miEAA, GO Annotations indirect mature

microRNAs (4):
- mmu-miR-494-3p
- mmu-miR-761
- mmu-miR-214-3p
- mmu-miR-706

microRNA set: peptide-methionine (R)-S-oxide reductase activity (GO:0033743)
